Organism: Homo sapiens
Source: GenCC gene-disease validity submissions

Genes (1):
- GARS1 (glycyl-tRNA synthetase 1): moderate (autosomal dominant, Ambry Genetics)

Disease: spinal muscular atrophy, infantile, James type
Identifier: MONDO:0033621
